Kinase: NEK9 (NIMA related kinase 9)
Species: Homo sapiens
Database: KEA3, Cheng.PPI library
Content: binding partners compiled by Cheng and colleagues

Interacting proteins (17):
- BICD2 (BICD cargo adaptor 2)
- CHEK1 (checkpoint kinase 1)
- DYNLL1 (dynein light chain LC8-type 1)
- GABARAP (GABA type A receptor-associated protein)
- GABARAPL1 (GABA type A receptor associated protein like 1)
- GABARAPL2 (GABA type A receptor associated protein like 2)
- MAP1LC3B (microtubule associated protein 1 light chain 3 beta)
- MAP1LC3C (microtubule associated protein 1 light chain 3 gamma)
- MBP (myelin basic protein)
- MYC (MYC proto-oncogene, bHLH transcription factor)
- NEK6 (NIMA related kinase 6)
- NEK7 (NIMA related kinase 7)
- NSMAF (neutral sphingomyelinase activation associated factor)
- RAN (RAN, member RAS oncogene family)
- SSRP1 (structure specific recognition protein 1)
- SUPT16H (SPT16 homolog, facilitates chromatin remodeling subunit)
- TTN (titin)
